GO term: fatty acid beta-oxidation
Species: Xenopus laevis
Database: Gene Ontology annotations
Description: A fatty acid oxidation process that results in the complete oxidation of a long-chain fatty acid. Fatty acid beta-oxidation begins with the addition of coenzyme A to a fatty acid, and occurs by successive cycles of reactions during each of which the fatty acid is shortened by a two-carbon fragment removed as acetyl coenzyme A; the cycle continues until only two or three carbons remain (as acetyl-CoA or propionyl-CoA respectively).
Identifier: GO:0006635
Parent terms: is a fatty acid catabolic process; is a fatty acid oxidation
Child terms with annotated genes: fatty acid beta-oxidation using acyl-CoA dehydrogenase (3); fatty acid beta-oxidation using acyl-CoA oxidase (3)
Aspect: biological process
Evidence codes: IEA electronic annotation

Genes annotated directly: acts upstream of or within, IEA (20):
- echs1.L (enoyl-CoA hydratase, short chain, 1, mitochondrial L homeolog)
- acat1.S (acetyl-CoA acetyltransferase 1 S homeolog)
- hsd17b4.L (hydroxysteroid (17-beta) dehydrogenase 4 L homeolog)
- acadm.L (acyl-CoA dehydrogenase medium chain L homeolog)
- acox1.L (acyl-CoA oxidase 1, palmitoyl L homeolog)
- cpt2.S (carnitine palmitoyltransferase 2 S homeolog)
- acadm.S (acyl-CoA dehydrogenase medium chain S homeolog)
- hadha.S (hydroxyacyl-CoA dehydrogenase trifunctional multienzyme complex subunit alpha S homeolog)
- hadha.L (hydroxyacyl-CoA dehydrogenase trifunctional multienzyme complex subunit alpha L homeolog)
- acoxl.L (acyl-CoA oxidase like L homeolog)
- cpt1al.L (carnitine palmitoyltransferase 1A (liver) like L homeolog)
- ehhadh.S (enoyl-CoA, hydratase/3-hydroxyacyl CoA dehydrogenase S homeolog)
- acox1.S (acyl-CoA oxidase 1, palmitoyl S homeolog)
- acox2.L (acyl-CoA oxidase 2, branched chain L homeolog)
- cpt1b.L (carnitine palmitoyltransferase 1B L homeolog)
- acat1.L (acetyl-CoA acetyltransferase 1 L homeolog)
- acox3.L (acyl-CoA oxidase 3, pristanoyl L homeolog)
- ech1.L (enoyl-CoA hydratase 1, peroxisomal L homeolog)
- cpt2.L (carnitine palmitoyltransferase 2 L homeolog)
- acadvl.L (acyl-CoA dehydrogenase very long chain L homeolog)

Further genes annotated to more specific terms (1):
- etfb.L (electron transfer flavoprotein subunit beta L homeolog)
